GO term: negative regulation of chemokine (C-C motif) ligand 4 production
Species: Bos taurus
Database: Gene Ontology annotations
Description: Any process that stops, prevents, or reduces the frequency, rate, or extent of production of chemokine (C-C motif) ligand 4.
Identifier: GO:0071644
Synonyms: negative regulation of CCL4 production; negative regulation of MIP-1b production
Parent terms: is a negative regulation of chemokine production; is a regulation of chemokine (C-C motif) ligand 4 production
Regulates: negatively regulates chemokine (C-C motif) ligand 4 production
Aspect: biological process
Evidence codes: IEA electronic annotation

Genes annotated directly (1):
- ARG2 (arginase 2): involved in, IEA
